Ghdc
Mus musculus, miEAA, miRTarBase mature

microRNAs (7):
- mmu-miR-127-3p
- mmu-miR-3097-3p
- mmu-miR-329-3p
- mmu-miR-362-3p
- mmu-miR-669c-5p
- mmu-miR-669o-5p
- mmu-miR-717
